Organism: Homo sapiens
Source: miEAA, miRPathDB GO Biological process mature

microRNAs (1):
hsa-miR-1302

microRNA set: sphingosine metabolic process
